# asnuciclib

Organism: Homo sapiens
Source: Probes & Drugs

Targets (14):
- CDK7 (cyclin dependent kinase 7): inhibitor; biochemical pActivity 7.04
- CDK5 (cyclin dependent kinase 5): inhibitor
- CCNB3 (cyclin B3): biochemical pActivity 8.4
- CCNE1 (cyclin E1): biochemical pActivity 8.52
- CDK1 (cyclin dependent kinase 1): biochemical pActivity 8.4
- CCNE2 (cyclin E2): biochemical pActivity 8.52
- CCNA1 (cyclin A1): cellular pActivity 8.52
- CDK2 (cyclin dependent kinase 2): biochemical pActivity 8.52
- CCNB2 (cyclin B2): biochemical pActivity 8.4
- CCNB1 (cyclin B1): biochemical pActivity 8.4
- CDK9 (cyclin dependent kinase 9): inhibitor; biochemical pActivity 8.4
- CCNT1 (cyclin T1): biochemical pActivity 8.4; cellular pActivity 8.4
- CCNH (cyclin H): cellular pActivity 7.04
- CCNA2 (cyclin A2): cellular pActivity 8.52
